Pacemaker cell, Heart
Homo sapiens, CellMarker 2.0

Papers: Isolation and characterization of human embryonic stem cell-derived heart field-specific cardiomyocytes unravels new insights into their transcriptional and electrophysiological profiles. Cardiovascular research 2021 (PMID 33744937)
Tissue: Heart
Condition: normal

Marker genes (1):
- LPMAB-12: experiment (PMID 33744937)
